# ZXDA (zinc finger X-linked duplicated A)

Organism: Homo sapiens
Source: ChEA3 tissue library, cervix
Content: genes co-expressed with the factor in samples of this tissue

Co-expressed genes (300):
ZXDB, NR2C1, RP11-568G11.4, PAXBP1, RP11-114F3.5, TEX56P, ZC3H11A, TLCD4-RWDD3, DMXL1, RP11-536L3.4, YOD1, NUFIP2, KLHL11, ASB14, ZGRF1, SLC25A36, PRPF39, DENND11, PANK3, FAM185BP, TRIM33, PTCD3, ZNF572, RHOT1, RAVER2,
RP11-192M23.1, HNRNPH1, SLC5A3, NTAN1P2, PDE4D, FHIP2A, FAM76B, GNL3, SCML2, RP3-408N23.4, RP11-175P13.3, RLIM, HNRNPDL, CRYZP1, IGHVIII-44, NSMCE4A, CREBZF, RP11-210N13.1, FBXO9, SETD6, RP11-477E3.2, ZBTB33, PRTG, SLF1, RBAK,
PTPN4, PDIK1L, ZNF749, SRSF11, ACKR4, ZSCAN29, LIFR, RP11-474D14.2, JMY, ETAA1, ZZZ3, PTAR1, THOC1, ALG10B, ZNF451, FAM185A, TARBP1, EFCAB7, SLC4A7, CCT6A2P, MTF2, PHF3, SCO1, ARHGAP21, VCPIP1,
CDCA7, KLHL15, TTC14, SRSF2, RIMBP3C, REV1, DCAF4L2, PMS2, TCERG1, PPP1R15B, FUBP1, DNA2, AC000081.2, ALPK2, RP5-966M1.5, WDR11, PHB1P9, TIA1, ATP5F1AP10, RGPD8, ZBTB34, ZDHHC23, DDX20, RP5-862P8.2, KNTC1,
BRWD1, PRKAA2, RBM12B, LRP6, SENP6, ZBED5, ANAPC5, RP11-737O24.3, MTERF2, SMCHD1, PDCD2, SLC10A5, TUBE1, BTAF1, ZFP62, CASD1, RNF169, ZNF248, CEP57, ZBTB37, DGKE, DUTP6, ITPRIPL2, MED23, RANBP6,
WDR43, PHIP, WDR35, SASS6, U2SURP, ZBED6, ATAD5, SEMA6D, DNM1L, SFMBT1, XPOT, NANOGP6, AK3P3, PEX1, AC107982.4, YTHDC2, EIF4A2, CENPF, HEATR1, RP3-468K18.6, MRE11, TAF1D, MFSD8, POTEF, MYSM1,
CPSF6, PURA, SLC16A6P1, AC092881.1, PDE6C, CEP350, ZNF623, FBXL4, PMS2P3, DCAF13P3, GCFC2, RP11-564D11.3, NADK2, ZRANB2, RANBP2, SYDE2, POLG2, ZIC5, USP25, TAF5, NKTR, TTC17, CEP290, MTX3, AC013267.1,
USP24, SNX13, RP11-577H5.1, TRMT13, ZKSCAN8, FIGNL1, AHCTF1, TEX15, KLHDC2, PKN2, RCOR3, FNBP4, ZNF460, RMP64, HAUS6, RP4-714D9.4, PNISR, FRG1GP, GOLGA4, GOLGB1, ZNF449, PLEKHA8, OR7E162P, ADAT2, TASOR,
ATR, TAS2R64P, USP47, ANKRD20A8P, CFHR4, CDYL2, ZNF678, CAPN7, HLTF, SNRPFP4, FAM219B, ZSCAN9, MAT2A, C20orf202, ROCK2, RNF19A, UBA5, ZNF12, RABGGTB, RP11-411B6.6, SCML1, SAMD8, EXO1, CCAR1, AKAP10,
LUC7L3, PARP6, VPS54, METTL21AP1, RP3-405J10.5, TRPM7, MTR, RP11-1070B7.3, XPO4, HECTD2, KIAA0753, CH17-258A22.4, PAIP1P1, PHOSPHO2, ANAPC10P1, GCNT1P1, TAS2R3, SUPT7L, RBMXL1, SSX6P, IMMP1LP1, RABEP1, RP11-449H3.1, SACS, PTPDC1,
MBLAC2, ARGLU1, SMARCE1P1, CEP295, ZC3HAV1L, RBM26, GTF2H2C_2, CEP120, NAA25, RP11-728K20.1, WWC2, AP000866.1, NIPA1, LPGAT1, ELOCP19, TOPBP1, SUCLA2P3, IL17RB, DYNC1LI2, PRP4K, AMIGO1, RP11-406H23.5, ZNF680, ZNF207, MPHOSPH9,
RP11-475E11.2, VWDE, UBE2G2, C1QL3, PIK3C2A, ZFAND1, ZNF621, SRSF1, LIMCH1, MBTD1, LGR4, MRPS30, LTN1, TRIM44, CEP152, IQCB1, VN1R81P, TADA1, CNTNAP4, SMIM18, OTUD3, ACAD11, CRYGS, DHX15, MKLN1
